microRNA set: Fatty acid elongation
Species: Gallus gallus
Database: miEAA, KEGG mature

microRNAs (1):
- gga-miR-2131-5p
